iModulon: HexR-1 iModulon
Species: Pseudomonas aeruginosa PAO1
Database: iModulonDB, dataset precise364
Regulator: HexR or GltR
Function: Glucose metabolism
Category: Carbon Source Utilization
Overlap with the known regulon: precision 71%, recall 92%
Method: independent component analysis of an RNA expression compendium
Expression variance explained: 0.89%

Member genes:
- dctA (PA1183): C4-dicarboxylate transport protein [Energy production and conversion]
- PA2291: glucose-sensitive porin [Cell wall/membrane/envelope biogenesis]
- PA2321: gluconokinase [Carbohydrate transport and metabolism]
- PA2322: gluconate permease [Amino acid transport and metabolism]
- PA3181: 2-dehydro-3-deoxy-phosphogluconate aldolase [Carbohydrate transport and metabolism]
- pgl (PA3182): 6-phosphogluconolactonase [Carbohydrate transport and metabolism]
- zwf (PA3183): glucose-6-phosphate 1-dehydrogenase [Carbohydrate transport and metabolism]
- oprB (PA3186): porin B [Cell wall/membrane/envelope biogenesis]
- PA3187: ABC transporter ATP-binding protein [Amino acid transport and metabolism]
- PA3188: sugar ABC transporter permease [Inorganic ion transport and metabolism]
- PA3189: sugar ABC transporter permease [Carbohydrate transport and metabolism]
- PA3190: sugar ABC transporter substrate-binding protein [Carbohydrate transport and metabolism]
- PA3191: two-component sensor [Signal transduction mechanisms]
- gltR (PA3192): two-component response regulator GltR [Signal transduction mechanisms]
- glk (PA3193): glucokinase [Carbohydrate transport and metabolism]
- edd (PA3194): phosphogluconate dehydratase [Amino acid transport and metabolism]
- gapA (PA3195): glyceraldehyde 3-phosphate dehydrogenase [Carbohydrate transport and metabolism]
